Organism: Homo sapiens
Source: Probes & Drugs

Targets (24):
- CYP3A4 (cytochrome P450 family 3 subfamily A member 4): cellular pActivity 5.7
- TUBA1C (tubulin alpha 1c): inhibitor, stabiliser; biochemical pActivity 6.5; cellular pActivity 6.7; drug target
- ABCB11 (ATP binding cassette subfamily B member 11): cellular pActivity 4.39
- TUBB1 (tubulin beta 1 class VI): inhibitor, stabiliser; biochemical pActivity 6.5; cellular pActivity 6.7; drug target
- EGFR (epidermal growth factor receptor): cellular pActivity 9.09
- TUBB2B (tubulin beta 2B class IIb): inhibitor, stabiliser; biochemical pActivity 6.5; cellular pActivity 6.7; drug target
- TUBB2A (tubulin beta 2A class IIa): inhibitor, stabiliser; biochemical pActivity 6.5; cellular pActivity 6.7; drug target
- CCKBR (cholecystokinin B receptor): biochemical pActivity 4.72
- NR1I2 (nuclear receptor subfamily 1 group I member 2): binding agent
- TUBA1B (tubulin alpha 1b): inhibitor, stabiliser; biochemical pActivity 6.5; cellular pActivity 6.7; drug target
- TUBA4A (tubulin alpha 4a): inhibitor, stabiliser; biochemical pActivity 6.5; cellular pActivity 6.7; drug target
- TUBB4B (tubulin beta 4B class IVb): inhibitor, stabiliser; biochemical pActivity 6.5; cellular pActivity 6.7; drug target
- TUBB6 (tubulin beta 6 class V): inhibitor, stabiliser; biochemical pActivity 6.5; cellular pActivity 6.7; drug target
- NOD2 (nucleotide binding oligomerization domain containing 2): cellular pActivity 5.3
- TUBB3 (tubulin beta 3 class III): inhibitor, stabiliser; biochemical pActivity 6.5; cellular pActivity 6.7; drug target
- KIF11 (kinesin family member 11): biochemical pActivity 9.52
- TUBB4A (tubulin beta 4A class IVa): inhibitor, stabiliser; biochemical pActivity 6.5; cellular pActivity 6.7; drug target
- TUBA1A (tubulin alpha 1a): inhibitor, stabiliser; biochemical pActivity 6.5; cellular pActivity 6.7; drug target
- TUBB8 (tubulin beta 8 class VIII): inhibitor, stabiliser; biochemical pActivity 6.5; cellular pActivity 6.7; drug target
- TUBA3C (tubulin alpha 3c): inhibitor, stabiliser; biochemical pActivity 6.5; cellular pActivity 6.7; drug target
- TACR2 (tachykinin receptor 2): cellular pActivity 6.04
- TUBA3E (tubulin alpha 3e): inhibitor, stabiliser; biochemical pActivity 6.5; cellular pActivity 6.7; drug target
- TUBB (tubulin beta class I): inhibitor
- GHRHR (growth hormone releasing hormone receptor): cellular pActivity 9.85

Compound: DOCETAXEL
